# FCGR1A

Organism: Homo sapiens
Source: miEAA, NPInter mature

microRNAs (3):
hsa-miR-330-3p, hsa-miR-376c-3p, hsa-miR-6835-3p
